# Laminins (LMN)

Organism: Drosophila melanogaster
Source: FlyBase gene groups

Members (4):
LanB2 wb LanB1 LanA

Identifier: FBgg0001190
